Winchester syndrome
Xenopus tropicalis, Alliance of Genome Resources disease annotations

A syndrome that is characterized by a loss of bone tissue particularly in the hands and feet.

Identifier: DOID:0080696
Synonyms: MMP14-RELATED CONDITION; Winchester disease; Winchester-Grossman disease; Winchester-Grossman syndrome; WNCHRS
Parent terms: is a osteoporosis; is a syndrome; is a Osteolysis; is a Growth Disorders; is a Contracture; is a Multiple Abnormalities; is a Corneal Opacity
Evidence codes: IEA electronic annotation

Associated genes (1):
- mmp14 (matrix metallopeptidase 14): implicated via orthology, IEA based on MMP14 (Hsa)
